Organism: Homo sapiens
Source: Enrichr library CellMarker Augmented 2021
Set type: marker genes of a cell type
Resource: http://biocc.hrbmu.edu.cn/CellMarker/

Genes (13):
- ALDH1A1 (aldehyde dehydrogenase 1 family member A1)
- CD164 (CD164 molecule)
- CD34 (CD34 molecule)
- CD44 (CD44 molecule (IN blood group))
- DNMT3B (DNA methyltransferase 3 beta)
- DPP4 (dipeptidyl peptidase 4)
- GDF3 (growth differentiation factor 3)
- KIT (KIT proto-oncogene, receptor tyrosine kinase)
- LGR5 (leucine rich repeat containing G protein-coupled receptor 5)
- MS4A1 (membrane spanning 4-domains A1)
- NANOG (Nanog homeobox)
- NGFR (nerve growth factor receptor)
- POU5F1 (POU class 5 homeobox 1)

Gene list: Stem cell:Undefined
